Organism: Xenopus laevis
Source: Gene Ontology annotations
Aspect: molecular function
Evidence codes: IEA electronic annotation

Genes annotated directly: enables, IEA (6):
enpp2.L enpp2.S lipc.S pla2g4a.L pla2g4f.L pnpla6.L

GO term: phosphatidylcholine lysophospholipase A1 activity
Catalysis of the reaction: a 1-acyl-sn-glycero-3-phosphocholine + H2O = a fatty acid + H+ + sn-glycerol 3-phosphocholine.
Identifier: GO:0004622
Synonyms: phosphatidylcholine lysophospholipase A1-type activity
Parent terms: is a lysophospholipase A1 activity
